Organism: Macaca mulatta
Source: Gene Ontology annotations
Aspect: cellular component
Evidence codes: IBA biological aspect of ancestor; IEA electronic annotation; ISS sequence or structural similarity

Genes annotated directly (10):
- TP53BP1 (tumor protein p53 binding protein 1): located in, IEA | is active in, IBA
- PNKP (polynucleotide kinase 3'-phosphatase): located in, IEA | is active in, IEA
- ZBTB7A (zinc finger and BTB domain containing 7A): colocalizes with, IEA
- RAD54B (RAD54 homolog B): is active in, IEA | located in, IEA
- RAD51 (RAD51 recombinase): is active in, IEA | located in, IEA
- RPA2 (replication protein A2): is active in, IBA | colocalizes with, IEA
- MDC1 (mediator of DNA damage checkpoint 1): is active in, IBA; IEA; ISS
- RAD54L (RAD54 like): is active in, IEA | located in, IEA
- RFWD3 (ring finger and WD repeat domain 3): colocalizes with, IEA
- POLH (DNA polymerase eta): located in, IEA | is active in, IBA

Genes annotated directly: is active in, IBA | located in, IEA (14):
- APLF (aprataxin and PNKP like factor)
- CGAS (cyclic GMP-AMP synthase)
- LOC114678803
- MRE11 (MRE11 homolog, double strand break repair nuclease)
- PARP3 (poly(ADP-ribose) polymerase family member 3)
- PAXX (PAXX non-homologous end joining factor)
- RNF138 (ring finger protein 138)
- RNF168 (ring finger protein 168)
- RNF169 (ring finger protein 169)
- SETMAR (SET domain and mariner transposase fusion gene)
- SHLD1 (shieldin complex subunit 1)
- SLF1 (SMC5-SMC6 complex localization factor 1)
- SLF2 (SMC5-SMC6 complex localization factor 2)
- SMC6 (structural maintenance of chromosomes 6)

Genes annotated directly: located in, IEA (32):
H2AX, KDM4D, HELLS, TIMELESS, NABP1, INIP, SAMHD1, NABP2, ATF2, ACTR2, RAD18, ESCO2, NBN, INTS3, PRPF19, SIRT7, WRAP53, RAD50, LMNA, PHF1, RIF1, VCP, UFL1, SMARCAD1, HELB,
WAS, CDKL5, SMARCAL1, SMCHD1, XRCC4, TP53, PARP1

Genes annotated directly: is active in, IEA (23):
SMARCA5, KAT5, AIM2, MBTD1, RBBP8, POLL, EPC1, STK38, BRCA2, TONSL, BRD9, PELI1, ATM, SPO11, ASF1A, SIRT6, CHD1L, POLQ, MMS22L, NHEJ1, DYNLL1, TOPBP1, RHNO1

Genes annotated directly: is active in, IBA (8):
RAD52, CNTD1, F7DM39, RPA3, WDR70, ZGRF1, SHLD2, REV1

Genes annotated directly: is active in, IBA; IEA (4):
- CYREN (cell cycle regulator of NHEJ)
- HTATSF1 (HIV-1 Tat specific factor 1)
- RAD17 (RAD17 checkpoint clamp loader component)
- UIMC1 (ubiquitin interaction motif containing 1)

GO term: site of double-strand break
A region of a chromosome at which a DNA double-strand break has occurred. DNA damage signaling and repair proteins accumulate at the lesion to respond to the damage and repair the DNA to form a continuous DNA helix.
Identifier: GO:0035861
Synonyms: site of DSB
Parent terms: is a site of DNA damage
